# cellular response to corticosterone stimulus

Organism: Mus musculus
Source: Gene Ontology annotations
Aspect: biological process
Evidence codes: IDA direct assay; IEA electronic annotation

Any process that results in a change in state or activity of a cell (in terms of movement, secretion, enzyme production, gene expression, etc.) as a result of a corticosterone stimulus. Corticosterone is a 21 carbon steroid hormone of the corticosteroid type, produced in the cortex of the adrenal glands. In many species, corticosterone is the principal glucocorticoid, involved in regulation of fuel metabolism, immune reactions, and stress responses.

Genes annotated directly (2):
- Foxo3 (forkhead box O3): involved in, IEA
- Npas4 (neuronal PAS domain protein 4): acts upstream of or within, IDA PMID:20626564

Identifier: GO:0071386
Parent terms: is a response to corticosterone; is a cellular response to glucocorticoid stimulus; is a cellular response to mineralocorticoid stimulus; is a cellular response to alcohol; is a cellular response to ketone
